# IGR39

Organism: Homo sapiens
Source: Harmonizome dataset DepMap CRISPR Gene Dependency
Set type: cell line
Association: gene-cell line associations by sensitivity of cell line to gene knockdown
Measurement: relative cell proliferation

Melanoma cell line (Cancer Dependency Map)

Genes (628):
SNTG2, SV2B, KIR3DL2, AKAP7, AMN1, CCDC102A, MT3, FAM78B, RMND5B, ZNF561, PTPRO, CCDC90B, FUCA1, ID3, DYNC1LI1, DCDC2B, SLC38A4, SLC9A5, MSN, CA7, THEMIS2, LASP1, GFRAL, OR2L13, POPDC2,
F2R, LCN9, GPR135, TMEM176A, ADGRG5, ZNF543, MOB3C, TULP4, KCNK15, NEBL, ACP4, TLE2, GOLGA3, TSSK3, HPCA, CD8A, NAA80, OR2H2, SLC2A6, MKNK1, NLRP8, DYNC1LI2, FXYD6, SMIM5, DZIP1L,
SPINK13, C19orf38, DUSP4, KLK12, UBTD2, RBL1, CRELD2, CCNF, ENAH, EHD2, CXCR2, GABRD, BICDL2, CCDC28B, WNT6, ABCG8, LGALS1, UBE2D2, DLGAP3, HPS5, ZNF821, MAGEC2, EXOC3L1, SLCO6A1, TNFRSF12A,
SACS, MMP25, GRIA3, PCDHGA6, KREMEN2, RUFY1, OR8D1, SLC25A48, KLF10, POMGNT1, LDHAL6B, ANPEP, RBMS1, HES3, CELA3A, WNT9B, RNF167, CA3, KRTAP10-2, PGAM2, KRTAP12-4, ZNF805, TAS2R16, OR52A5, CNDP1,
SRMS, POU3F4, ANKRD65, BNC2, RND2, CLK4, NQO2, WWP2, BRAF, PRAM1, NKX3-1, NMB, BBS2, COQ8A, KLK14, CCR1, ZYX, ANXA4, EPS8, GLYR1, CSRP1, TMPPE, C1QB, CLDN9, NALCN,
ABHD6, ADAMTS12, SYDE1, CLTB, KLHDC7A, TAAR5, CCL5, DUS3L, SIT1, GDF7, ZNF549, PCDHGA11, DMD, RBL2, ZNF451, ASIC4, HS3ST6, TNIP2, ARHGEF16, MAB21L2, IL17A, ZNF517, DIPK1C, PRSS35, APOOL,
C1orf159, FAM131C, NPTX1, NFAM1, PNPLA1, RRAD, DPYD, TMEM128, OXGR1, LEMD1, RCCD1, TTC16, PRSS33, TASOR, PTX4, DOCK11, CALML6, MCCC1, TPSAB1, TSPO2, SH3TC2, FMN2, SHOX2, DNAJB14, SCN4B,
PYCR1, HBQ1, TTLL11, LPAR6, OTUB1, DGCR2, HEPACAM, MCC, KIF1B, SMPD3, ARC, UBALD1, ISLR2, SLC45A4, SLC5A6, EDN3, ZNF497, ANKRD61, OR8B8, CBY3, PCDHGC5, SLC9A9, AZIN2, MSX2, BTBD3,
SIPA1L3, SERINC1, BCLAF3, SIGLEC1, MAPK8IP3, TAS2R4, MAP3K13, GNA11, TAC4, ODF4, OTOP2, TMEM44, TMPRSS4, RSPRY1, LYG2, LTA4H, IQCC, GALNT4, CD3D, ARHGAP20, GPR146, PTPN1, CHLSN, IFNA1, CYBC1,
AGO4, SCNN1B, PEX39, BSDC1, CHRM3, PGAM4, VWA2, ZNF419, KIF3C, DNMT3A, OR10Z1, SPRY3, CDK5RAP3, PGF, OBSCN, DNASE1, LRRC58, PPHLN1, DNM1, TRIM58, OR10G7, ADPRS, PHEX, DLX1, ESCO1,
SYNDIG1L, TUBA4A, ITGAE, FAM120C, SYNPO, DCAF8L1, COL4A1, MIF4GD, ZNF443, ATP1A4, CDKN1A, ZBED4, AMER1, BMPR1A, STK40, GRIN1, TNKS, ZAP70, KRABD1, GNA15, ZNF799, BTBD6, TNP2, ADAMTS8, ABCG2,
SLC22A23, PAQR4, KIF2C, TOM1, RIC8A, TFPT, HCRTR2, PMAIP1, CRYBB2, ENTR1, SRC, MYCBP, SLC2A4, SLC2A14, LSMEM2, TNFRSF13C, C1QTNF12, FBXO15, RNLS, TMIE, LCN15, COP1, PAK4, EPM2AIP1, CNPY4,
TMEM198, TMEM141, KIRREL2, PTPRN, RPUSD1, COL7A1, HSD11B2, HSPB2, FBXO38, AKAP14, ZNF621, SPAST, BRK1, SULT1A1, ALDH1L1, TMEM240, ACOX2, CLIC4, CDH7, OR1D5, TRIO, TMBIM1, KRT24, CLIP1, C16orf89,
MAP1LC3B2, FAM53C, IL3, SYT2, TUBG2, DPP7, NCR1, SIRT5, GJB6, RSAD2, MPP2, LMNA, NR4A1, ASTN2, TAT, SOX13, XDH, TRANK1, PPIP5K2, MXI1, PMFBP1, TCF23, SOCS3, SHISA7, CD164,
INPP5B, ZBTB26, ZNF560, CEP295NL, PRSS12, PTRH1, RASL11A, ACOXL, EFHC2, NLRC4, KRTAP6-1, TMEM150C, FZR1, CDH19, UGT1A1, TNFRSF10C, FYCO1, STK31, HASPIN, TOB2, GTSE1, TMEM175, TTN, FAM180A, PDE8A,
LPL, OR56B4, IL32, EFHD1, ABCC10, OPCML, CHST14, FES, PSG5, LILRA2, ISLR, ECRG4, UBASH3B, RABL2B, PSMB10, ABCB4, HYAL1, CREB3L2, KRTAP10-1, LGI3, KRTAP22-2, DNASE1L2, NUDCD2, ST6GALNAC2, PFN4,
FARP1, MAT2B, DEFA5, PHC2, DRD2, NELL1, NKAIN1, S1PR4, SERPINB8, CCDC120, CMTM1, CEP131, GOLGA4, CEP63, ARPIN, GLUD2, GGNBP2, HAS3, COL28A1, OR10H4, RAPGEF1, AADACL3, ROBO4, PRKG1, SENP1,
CCL26, CCL4, CYSRT1, HHATL, CTRC, CEP170, ZSCAN20, BBLN, LAMP1, TJAP1, RGS8, ZNF865, PDLIM5, OR8B3, MTTP, C5orf47, KLHL3, OTC, ACSM2B, ELAVL1, LCK, SLC30A6, PLB1, CD70, NLRX1,
TEAD1, SPMIP10, RALBP1, LAMP5, KISS1R, SMIM3, HDGFL3, RPRM, PLXNA4, OR6T1, CGA, HLA-B, ALX4, RAPGEF6, L3MBTL4, ACSM4, FOXK1, PKHD1, C1QTNF8, INPP4A, C1QL4, PLEKHF2, DYDC1, STT3B, CATSPER2,
FEZ1, ZNF354C, OR6V1, PIGC, SNCA, CASP7, PLSCR4, SLC38A10, WRNIP1, BRWD1, CIZ1, STIMATE, PTGES, FSD2, AQP3, TREML1, SCARB1, ENPP5, TMEM31, NRL, STARD13, EN2, CCDC88C, LRRC43, MAVS,
WNT3A, FBXO17, NLRC5, FGF22, PHETA1, DIAPH2, ACSBG1, VWA5A, CD80, FAM178B, GIMAP8, PARK7, SLC34A1, FGFR1OP2, D2HGDH, KLHDC8B, RAB11B, PXN, DCLK2, TNFRSF14, DBN1, S1PR5, GPRC5C, FICD, BNIP3L,
LARP1, AICDA, CEACAM1, CPNE2, ATP5IF1, IDI1, ZNF236, ZNF707, MFSD6, ZNF177, KBTBD6, MKRN1, DNAJC5, TOR4A, MYO1B, DYNLT4, ZNF391, POMGNT2, ZNF524, NAF1, BPGM, EPHA7, TBL1XR1, ARFGAP3, PTGER4,
PIERCE1, AP3S2, DLEU7, KRTAP20-3, PCDHB11, SYP, TNFRSF18, CNGA2, FBN2, MAP4, ZNF462, TMOD3, UBASH3A, RICTOR, LOXHD1, LUZP1, CACNA1B, SPANXB1, EIF4A2, HCAR1, DCC, SRGAP3, AKIRIN1, PLAA, HOGA1,
B3GNT6, BCAR1, NFRKB, HABP2, MLIP, ST8SIA4, GJB5, TIPARP, KDSR, PRR5, FLNA, LDLRAD4, AKR1A1, LRRC28, CALCOCO1, TOR1AIP1, TNFSF12, HKDC1, IKZF4, CLCN6, FAM241B, GPR39, CDK5R2, SDK2, CIMIP2B,
POFUT2, ZNF345, TPCN1, CHST3, ADRA2C, ZDHHC18, DUSP28, FCHSD1, ENPP7, TUBAL3, CCDC85C, METTL25, ATP4B, DYRK2, RHOF, GAST, ABCG4, KCNAB2, LINGO3, CYTL1, CLMN, XYLT2, CPA2, RAB17, MYO3B,
OR5P2, TIGD6, TARBP2

Link: https://depmap.org/portal/cell_line/ACH-000550
